Curated Gene Ontology annotations of one organism
Evidence codes: ISS sequence or structural similarity

cytochrome-c oxidase activity (molecular function, GO:0004129)
- COI (Cytochrome c oxidase subunit 1): enables, ISS

retinal binding (molecular function, GO:0016918)
- RHO (Rhodopsin): enables, ISS

membrane (cellular component, GO:0016020)
- RHO: located in, ISS

mitochondrial inner membrane (cellular component, GO:0005743)
- COI: located in, ISS

plasma membrane (cellular component, GO:0005886)
- RHO: located in, ISS

Organism: Loligo forbesii
